GO term: chylomicron remnant
Species: Homo sapiens
Database: Gene Ontology annotations
Description: A lipoprotein particle that is derived from a mature chylomicron particle by the removal of triglycerides from the chylomicron core by lipoprotein lipase and the subsequent loss of surface components. It characteristically contains apolipoprotein E (APOE) and is cleared from the blood by the liver.
Identifier: GO:0034360
Parent terms: is a chylomicron
Aspect: cellular component
Evidence codes: IDA direct assay; TAS traceable author statement

Genes annotated directly (2):
- APOE (apolipoprotein E): part of, IDA PMID:7683668
- APOB (apolipoprotein B): part of, TAS PMID:6099394
